Organism: Homo sapiens
Source: miEAA, GO Annotations indirect mature

microRNAs (17):
hsa-miR-192-5p, hsa-miR-215-5p, hsa-miR-26b-5p, hsa-miR-3190-5p, hsa-miR-335-5p, hsa-miR-3675-3p, hsa-miR-3926, hsa-miR-4433a-3p, hsa-miR-4470, hsa-miR-4684-5p, hsa-miR-4768-3p, hsa-miR-4786-5p, hsa-miR-548as-3p, hsa-miR-548s, hsa-miR-6771-3p, hsa-miR-6849-3p, hsa-miR-942-3p

microRNA set: cysteine biosynthetic process via cystathionine (GO:0019343)
